cellular response to hypoxia
Xenopus tropicalis, Gene Ontology annotations

Any process that results in a change in state or activity of a cell (in terms of movement, secretion, enzyme production, gene expression, etc.) as a result of a stimulus indicating lowered oxygen tension. Hypoxia, defined as a decline in O2 levels below normoxic levels of 20.8 - 20.95%, results in metabolic adaptation at both the cellular and organismal level.

Identifier: GO:0071456
Synonyms: cellular response to hypoxic stress; cellular response to lowered oxygen tension
Parent terms: is a response to hypoxia; is a cellular response to stress; is a cellular response to decreased oxygen levels
Aspect: biological process
Evidence codes: IBA biological aspect of ancestor

Genes annotated directly: involved in, IBA (7):
- egln1 (egl-9 family hypoxia-inducible factor 1)
- egln2 (egl-9 family hypoxia-inducible factor 2)
- egln3 (egl-9 family hypoxia-inducible factor 3)
- epas1 (endothelial PAS domain protein 1)
- fam162a (family with sequence similarity 162 member A)
- hif1a (hypoxia inducible factor 1 subunit alpha)
- LOC101732341 (protein FAM162A)
